Gene-disease associations from all sources, text mining included, DisGeNET
Organism: Homo sapiens

Childhood Malignant Solid Neoplasm: CDK1, ERBB3, FOXM1
Childhood Malignant Testicular Germ Cell Tumor: MIR371A
Childhood Melanoma: CDKN2A, H3P10
Childhood Mixed Glioma: NOS1, NOS2
Childhood Nodular Sclerosis Classic Hodgkin Lymphoma: DDX58
Childhood Ovarian Germ Cell Tumor: IGHV1-12, BRCA2, PTEN
Childhood Overweight: APOA1, CETP, FTO, APOA5
Childhood Pleomorphic Rhabdomyosarcoma: MYOD1, MYOG, CD274, MIR145
Childhood Progressive Bulbar Palsy: SLC52A3
Childhood Small Intestinal Carcinoma: MLH1, MSH2, PTEN, TP53
Childhood Supratentorial Neoplasm: RELA
Childhood Thyroid Gland Carcinoma: MYC, NDRG2
Childhood Thyroid Gland Papillary Carcinoma: RET, BRAF
Childhood Tic Disorders: DRD4, SLC6A3
Childhood aggression: SLC6A4, AVP, DRD2, DRD4
Childhood bronchiectasis: ELANE
Childhood celiac disease: HLA-DQA1
Childhood depression: SLC6A3
Childhood disintegrative disorder: TRRAP, SHANK3
Childhood hypophosphatasia (disorder): ALPL
Childhood onset sensorineural hearing impairment: MYO7A
Childhood onset short-limb short stature: COMP, FGFR3
Childhood-onset short-trunk short stature: TRPV4
Childhood-onset spasticity with hyperglycinemia: GLRX5
Chin with H-shaped crease: MYH3
Chin with horizontal crease: TRPS1, NALCN
Chlamydia psittaci infection: IL6, SEC14L2, CHP2
Chlamydia trachomatis infection of genital structure: CCR5
Chlamydial urethritis: CCL18, CUL9
Chlamydophila Infections: MMP14
Chlamydophila pneumoniae infections: IFNG
Chloramphenicol Resistance: RNR2
Choking: PLAT, PTGFR, TFPI, PDGFRB
Cholangiocarcinoma non-resectable: ABCB6
Choledochal Cyst, Type I: AQP1, CFTR, PKHD1, SCT, SLC4A2
Choledochal Cyst, Type II: AQP1, CFTR, PKHD1, SCT, SLC4A2
Choledochal Cyst, Type III: AQP1, CFTR, PKHD1, SCT, SLC4A2
Choledochal Cyst, Type IV: AQP1, CFTR, PKHD1, SCT, SLC4A2
Choledochal Cyst, Type V: AQP1, CFTR, PKHD1, SCT, SLC4A2
Cholemia: AMH, ABCB11
